# spermine catabolic process

Organism: Xenopus laevis
Source: Gene Ontology annotations
Aspect: biological process
Evidence codes: IEA electronic annotation

The chemical reactions and pathways resulting in the breakdown of spermine, a polybasic amine found in human sperm, in ribosomes and in some viruses and involved in nucleic acid packaging.

Genes annotated directly (1):
- smox.S (spermine oxidase S homeolog): acts upstream of or within, IEA

Identifier: GO:0046208
Synonyms: spermine breakdown; spermine catabolism; spermine degradation
Parent terms: is a polyamine catabolic process; is a spermine metabolic process
